# Constitutional Mismatch Repair Deficiency Syndrome

Organism: Homo sapiens
Source: DisGeNET, all sources
Class: Disease or Syndrome

Score 0.3 or more (4):
- PMS2 (PMS1 homolog 2, mismatch repair system component)
- MSH6 (mutS homolog 6)
- MLH1 (mutL homolog 1)
- MSH2 (mutS homolog 2)

Score below 0.1, mostly text-mined (2):
CTNNB1 MRC1

UMLS: C4321324
